Set: This is the GO wound healing gene list just copied
Species: Homo sapiens
Database: Enrichr library Enrichr Users Contributed Lists 2020
Set type: gene lists contributed by users
Resource: https://maayanlab.cloud/Enrichr

Genes (451):
A2M, ACTB, ACTG1, ACTN1, ACVRL1, ADAM15, ADAM17, ADAMTS13, ADIPOR2, ADORA2A, ADRA2A, ADRA2B, ADRA2C, ADRB2, AHNAK2, AK3, AKAP1, AKAP10, AKT1, ALOX15, ANO6, ANXA1, ANXA5, ANXA8, ANXA8L1,
AP3B1, APOA5, APOD, APOH, ARHGEF19, ARRB1, ARRB2, AXL, B4GALT1, BCL9, BIN3, BLOC1S3, BMP4, C1GALT1C1, C1QBP, C3, CAPZA1, CAPZA2, CAPZB, CASP3, CAV1, CAV3, CBX5, CCL20, CCNB1,
CD177, CD34, CD36, CD40, CD40LG, CD59, CD9, CDC42, CDH3, CEACAM1, CEACAM5, CEACAM6, CEACAM7, CELSR1, CFLAR, CHURC1-FNTB, CLEC1B, CLIC1, COL1A1, COL1A2, COL3A1, COL5A1, CORO1B, CPB2, CSRP1,
CX3CL1, CYP4F11, CYP4F12, CYP4F2, CYP4F3, DCBLD2, DCN, DDR1, DGKA, DGKB, DGKD, DGKE, DGKG, DGKH, DGKI, DGKK, DGKQ, DGKZ, DOCK1, DOCK11, DOCK6, DOCK8, DOCK9, DRD5, DSP,
DTNBP1, DYSF, EHD1, EHD2, EHD3, ELK3, ENG, ENO3, ENPP4, ENTPD1, ENTPD2, EPB41L4B, ERBB2, ERBB3, ERBB4, EREG, ETS1, EZH2, F10, F11, F12, F13A1, F13B, F2, F2R,
F2RL1, F2RL2, F2RL3, F3, F5, F7, F8, F9, FBLN1, FCER1G, FERMT3, FGA, FGB, FGF10, FGF2, FGF7, FGFR1OP2, FGG, FIBP, FLNA, FN1, FNTB, FYN, FZD6, FZD7,
GAP43, GAS6, GATA1, GATA2, GATA3, GATA4, GATA5, GATA6, GGCX, GJA1, GLI3, GNA11, GNA12, GNA13, GNA14, GNA15, GNAQ, GNAS, GNB1, GNG2, GP1BA, GP1BB, GP5, GP6, GP9,
GPR4, GPX1, GRHL3, GSN, HBB, HBD, HBE1, HBEGF, HBG1, HBG2, HDAC1, HDAC2, HIF1A, HMG20B, HMOX1, HNF4A, HPS4, HPS5, HPS6, HPSE, HRG, HSPB1, IFNA1, IFNA10, IFNA13,
IFNA14, IFNA16, IFNA17, IFNA2, IFNA21, IFNA4, IFNA5, IFNA6, IFNA7, IFNA8, IFNB1, IFRD1, IGF1, IGF2, IGFBP1, IL1A, IL1B, IL24, IL6, ILK, INS, IRF1, IRF2, ITGA2, ITGA2B,
ITGA5, ITGA9, ITGB3, ITPK1, ITPR1, ITPR2, ITPR3, JAK2, JMJD1C, KDM1A, KLF6, KLK6, KLKB1, KNG1, LAT, LCK, LCP1, LCP2, LMAN1, LOX, LYN, MACF1, MAFF, MAFG, MAFK,
MAPK1, MAPK14, MAPK3, MCAM, MERTK, METAP1, MFN2, MIA3, MMP12, MMRN1, MSTN, MSX2, MTOR, MTPN, MUSTN1, MYF6, MYH10, MYH9, MYL12A, MYL12B, MYL9, MYOD1, MYOF, MYOG, NACA,
NDNF, NF1, NFE2, NINJ1, NINJ2, NLRP6, NOG, NOTCH1, NOTCH2, NRG1, ODAM, OPRM1, P2RX1, P2RX2, P2RX3, P2RX4, P2RX5, P2RX6, P2RX7, P2RY1, P2RY12, P2RY2, PABPC4, PAK1, PAPSS2,
PAX7, PDCD10, PDGFA, PDGFB, PDGFC, PDGFD, PDGFRA, PDGFRB, PDPK1, PDPK2P, PDPN, PF4, PF4V1, PHF21A, PIK3CA, PIK3CB, PIK3CG, PIK3R1, PIK3R5, PIK3R6, PLAT, PLAU, PLAUR, PLCG2, PLEK,
PLG, PLSCR1, POFUT3, POSTN, PPARA, PPARD, PRCP, PRKACA, PRKACB, PRKAR1A, PRKAR1B, PRKAR2A, PRKAR2B, PRKCA, PRKCB, PRKCD, PRKCE, PRKCG, PRKCH, PRKCQ, PROC, PROCR, PROS1, PROZ, PRTN3,
PSG1, PSG3, PSG4, PSG6, PSG7, PSG8, PSG9, PTK7, PTPN11, PTPN12, PTPN6, RAB27A, RAB5A, RAC1, RAC2, RAD51B, RAD51C, RAF1, RAP2B, RCOR1, RHOA, RHOB, RHOC, RHOG, S100A8,
SAA1, SAA2, SCARB1, SCNN1B, SCRIB, SCUBE1, SDC1, SDC2, SDC4, SERPINA1, SERPINA10, SERPINA5, SERPINB2, SERPINC1, SERPIND1, SERPINE2, SERPING1, SH2B1, SH2B2, SH2B3, SHH, SLC11A1, SLC7A11, SMAD3, SOX15,
SOX2, SPARC, SPRR3, SRC, SRF, STXBP1, STXBP3, SYK, SYT7, TEC, TFPI, TFPI2, TGFB1, TGFB2, TGFB3, TGFBR1, TGFBR2, THBD, TIMP1, TIMP3, TLN1, TM4SF4, TMEFF2, TNC, TOR1A,
TPM1, TREML1, TRIM72, TRPC3, TRPC6, TRPC7, TSPAN32, TXK, TYRO3, VANGL2, VAV1, VAV2, VAV3, VCL, VKORC1, VPS45, VWF, WAS, WNT10B, WNT3A, WNT5A, WNT5B, WNT7A, YWHAZ, ZFPM1,
ZFPM2
